cellular response to follicle-stimulating hormone stimulus
Bos taurus, Gene Ontology annotations

Any process that results in a change in state or activity of a cell (in terms of movement, secretion, enzyme production, gene expression, etc.) as a result of a follicle-stimulating hormone stimulus.

Identifier: GO:0071372
Synonyms: cellular response to follicle stimulating hormone stimulus; cellular response to FSH stimulus
Parent terms: is a response to follicle-stimulating hormone; is a cellular response to gonadotropin stimulus
Aspect: biological process
Evidence codes: IEA electronic annotation; ISS sequence or structural similarity

Genes annotated directly (4):
- EDN1 (endothelin 1): involved in, IEA
- EDNRA (endothelin receptor type A): involved in, IEA
- FSHR (follicle stimulating hormone receptor): involved in, IEA; ISS
- NOTCH1 (notch receptor 1): involved in, IEA
